Gene list: toxins
Species: Homo sapiens
Database: Harmonizome dataset GeneRIF Biological Term Annotations
Set type: biological term
Association: gene-biological term associations from literature-supported statements describing functions of genes
Measurement: association by literature curation

Genes (44):
A4GALT, ABCC2, ABCG2, AIP, APP, ARHGDIA, B2M, BAD, BIRC5, CACNA1G, CACNA1H, CACNA1I, CASP2, CD46, CFI, CLTC, CXCL12, CYP1A1, CYP3A4, DCLRE1C, DEFA1B, DSG1, EPX, EXOC6, GSN,
H2AX, HSP90AA1, IFNG, IRAK1, KCNN3, KCNN4, KLF2, LDHA, MEF2C, PARP1, PON1, PPID, RUNX2, SDHA, SLCO1B1, SLCO2B1, SNCA, STAT1, TRADD
